Organism: Danio rerio
Source: FishEnrichr library GO Molecular Function 2018
Set type: genes annotated to a Gene Ontology molecular function

Genes (37):
aanat1, aanat2, cers1, cers2a, cers2b, cers3a, cers3b, cers4a, cers4b, cers5, cers6, chata, cpt1a2b, cpt1aa, cpt1ab, cpt1b, cpt2, crata, cratb, crot, dbt, dgat1a, dgat1b, esco2, LOC101884918,
nat16, si:ch211-196f2, soat1, soat2, tafazzin, zdhhc16a, zdhhc16b, zdhhc5a, zdhhc5b, zdhhc8a, zdhhc8b, zgc:154046

Gene set: transferase activity, transferring acyl groups other than amino-acyl groups (GO:0016747)
